Gene list: TG(24:1(15Z)/15:0/24:1(15Z))
Species: Homo sapiens
Database: Harmonizome dataset HMDB Metabolites of Enzymes
Link: http://www.hmdb.ca/metabolites/HMDB51933
Set type: metabolite
Association: protein-metabolite associations by manual literature curation
Measurement: association by literature curation

Genes (34):
- APOA1 (apolipoprotein A1)
- APOA4 (apolipoprotein A4)
- APOA5 (apolipoprotein A5)
- APOB (apolipoprotein B)
- APOC3 (apolipoprotein C3)
- APOE (apolipoprotein E)
- CD36 (CD36 molecule (CD36 blood group))
- CEL (carboxyl ester lipase)
- CES1 (carboxylesterase 1)
- CETP (cholesteryl ester transfer protein)
- CPT1A (carnitine palmitoyltransferase 1A)
- CPT1B (carnitine palmitoyltransferase 1B)
- CPT2 (carnitine palmitoyltransferase 2)
- DGAT1 (diacylglycerol O-acyltransferase 1)
- DGAT2 (diacylglycerol O-acyltransferase 2)
- LIPA (lipase A, lysosomal acid type)
- LIPC (lipase C, hepatic type)
- LIPE (lipase E, hormone sensitive type)
- LIPF (lipase F, gastric type)
- LIPG (lipase G, endothelial type)
- LPL (lipoprotein lipase)
- MGLL (monoglyceride lipase)
- MOGAT1 (monoacylglycerol O-acyltransferase 1)
- MOGAT2 (monoacylglycerol O-acyltransferase 2)
- MOGAT3 (monoacylglycerol O-acyltransferase 3)
- MTTP (microsomal triglyceride transfer protein)
- P4HB (prolyl 4-hydroxylase subunit beta)
- PLB1 (phospholipase B1)
- PNLIP (pancreatic lipase)
- PNLIPRP1 (pancreatic lipase related protein 1)
- PNLIPRP2 (pancreatic lipase related protein 2 (gene/pseudogene))
- PNPLA3 (patatin like domain 3, 1-acylglycerol-3-phosphate O-acyltransferase)
- PNPLA4 (patatin like domain 4, phospholipase and triacylglycerol lipase)
- SLC27A1 (solute carrier family 27 member 1)
